# Monocyte-derived macrophage, Lung, Lung Adenocarcinoma

Organism: Homo sapiens
Source: CellMarker 2.0
Tissue: Lung
Condition: Lung Adenocarcinoma

Marker genes (5):
- CD69 (CD69 molecule): experiment (PMID 34663877)
- CSF1R (colony stimulating factor 1 receptor): experiment (PMID 34663877)
- LGMN (legumain): experiment (PMID 34663877)
- CD14 (CD14 molecule): experiment (PMID 34663877)
- LYZ (lysozyme): experiment (PMID 34663877)

Papers: Single-cell RNA sequencing reveals distinct tumor microenvironmental patterns in lung adenocarcinoma. Oncogene 2021 (PMID 34663877)
